# Malaria

Organism: Homo sapiens
Source: Harmonizome dataset CTD Gene-Disease Associations
Set type: disease
Association: gene-disease associations by manual literature curation
Measurement: association by literature curation

A protozoan disease caused in humans by four species of the PLASMODIUM genus: PLASMODIUM FALCIPARUM; PLASMODIUM VIVAX; PLASMODIUM OVALE; and PLASMODIUM MALARIAE; and transmitted by the bite of an infected female mosquito of the genus ANOPHELES. Malaria is endemic in parts of Asia, Africa, Central and South America, Oceania, and certain Caribbean islands. It is characterized by extreme exhaustion associated with paroxysms of high FEVER; SWEATING; shaking CHILLS; and ANEMIA. Malaria in ANIMALS is caused by other species of plasmodia.. Malaria is a parasitic disease characterized as a vector-borne arthropod infectious acute or chronic disease caused by the presence of sporozoan parasites of the genus Plasmodium in the red blood cells, transmitted from an infected to an uninfected individual by the bite of anopheline mosquitoes, and characterized by periodic attacks of chills and fever that coincide with mass destruction of blood cells and the release of toxic substances by the parasite at the end of each reproductive cycle. Occurrance is widespread in tropical and subtropical regions, including parts of the Americas, Asia, and Africa.|A protozoan infection caused by the genus Plasmodium. There are four species of Plasmodium that can infect humans: Plasmodium falciparum, vivax, ovale, and malariae. It is transmitted to humans by infected mosquitoes. Signs and symptoms include paroxysmal high fever, sweating, chills, and anemia.|An Aconoidasida infectious disease characterized as a vector-borne infectious disease caused by the presence of protozoan parasites of the genus Plasmodium in the red blood cells, transmitted from an infected to an uninfected individual by the bite of anopheline mosquitoes, and characterized by periodic attacks of chills and fever that coincide with mass destruction of blood cells and the release of toxic substances by the parasite at the end of each reproductive cycle. (Experimental Factor Ontology, EFO_0001068)

Genes (20):
ICAM1 CR1 CRP LTBR CD36 GYPC TIRAP FCGR2B NOS2 ACKR1 HP TNF SLC4A1 NCR3 CISH GYPA CYP3A4 KCNH2 GSTP1 SLC22A2

Link: http://ctdbase.org/detail.go?type=disease&acc=MESH:D008288
